# HES6 (hes family bHLH transcription factor 6)

Organism: Homo sapiens
Source: ChEA3 tissue library, hematopoietic
Content: genes co-expressed with the factor in samples of this tissue

Co-expressed genes (300):
KCNH2, KLF1, ERFE, SPTB, A4GALT, CPOX, UBAC1, ANK1, MGAT3, SPTA1, TLCD4, HK1, TFRC, STK11, RAB6B, RAP1GAP, RHAG, TSPAN17, SLC25A37, LXN, TPSG1, CLCN4, CD36, PKLR, MINPP1,
ABCB10, H4C6, GDF15, LEPR, SLC4A1, GYPA, SLC6A9, ADD2, SLC1A5, FDXR, CLCN3, EPB41, CFAP77, KEL, MYO1D, BBC3, SLC6A8, SLC2A1, H4C1, AMMECR1, H4C13, OSBP2, MAP2K2, RAB3IL1, TFR2,
BLVRB, H3C12, EPB42, KIF26A, H4C4, TRAK2, GYPC, UROS, CDC34, CCDC71L, XK, H1-5, GPT, ACHE, ALAD, TMEM63B, TRIM10, TUBB2A, EPOR, GLRX5, CCNA2, SLC22A23, DNAJC6, YPEL4, BSG,
ARVCF, KLHDC8A, NUDT4, PLEK2, EIF2AK1, DMTN, H1-6, AC073850.6, HDGF, PIM1, HIRA, DNAJA4, LDB1, FECH, H2BC9, HBG2, AP2A1, UBE2S, H4C11, PAQR9, ALAS2, CPEB4, TNXB, CHST2, SLC36A1,
ABCB6, HBG1, NUDT4B, NUDT4P2, SH3GLB2, MIMS2, RP11-564D11.3, SLC25A39, ERMAP, H1-2, SNX18P7, AARS1, H1-3, RP11-575G13.2, DDIT4, HBB, KIFC1, SERPINH1P1, RILP, PIGQ, ZFPM1, MED25, CTC-756D1.1, ZNF777, FAM117A,
RP11-174F8.1, NCEH1, TRIB3, PLEKHH3, RP11-520B13.8, UBXN6, KIF2C, TTLL12, CDC27, BMP2K, HEMGN, FHDC1, H2AC4, UBE2M, H3C2, SREBF1, LONP1, KLHDC8B, MICALL2, FKBP8, CDK1, SLC38A5, OAT, AQP2, STEAP3,
H2AX, HBD, H4C14, RNF187, ZNF653, PCYT2, AHSP, PYCR1, PIK3R2, MICAL2, NBAS, WDR81, RECQL4, ANKRD9, E2F4, GATA5, H2BC10, BCL2L1, H2AC12, WBP1LP2, HECTD4, CHAC1, LBH, TMBIM1, MAFA,
H3C7, SACK1A, MIGA2, PPP2R5B, TAL1, H2BC27P, CLTC, NCS1, ICAM5, AC234582.2, UBTF, JAZF1, ISOC2, MYL4, DHRS13, PLLP, HMBS, RNF123, H4C2, OMP, CCNF, PHOSPHO1, COL18A1, H3C10, SLC7A5,
TANGO2, PRDX2, HMMR, CDC20, PC, FOXO4, GTPBP2, RANBP10, SMIM1, VN1R42P, TMUB1, NHLRC4, CPSF1P1, ATAD3A, H2BC3, ESRRA, RACGAP1, SESN2, NATD1, TOP2A, MFHAS1, RP11-255A11.4, VARS1, ABCC5, GMPR,
SHISA7, ECI1, NFE2, OPLAH, VEGFA, RBM42, GOLGA2P7, GYPB, RHCE, RP11-430H12.2, ARHGEF12, CSPG4P11, MKNK2, AFG3L2, AQP3, GUK1, H3C3, CCNB1, CARM1, CDH1, SOFU1, EGLN2, RP11-498D10.8, H2AC13, CA8,
ASNS, RP4-714D9.4, ARG2, NRSN1, SEC14L2, RBM38, SEMA7A, TESC, H3C8, S100A6, RANGAP1, C6orf89, CDT1, PKMYT1, TMEM250, SRXN1, TNS1, GFI1B, BCL2L12, RRM2, SLC30A1, CDKN2C, TPX2, UBL4A, PYCR2,
MAF1, DLGAP5, RP3-465N24.5, RPS2, SLC6A19, MRM1, PDAP1, NUTM2A, H2AC8, GARS1, RIPOR3, RP11-372E1.7, MYBL2, CPLANE2, XPOT, BOP1, WDR74, NELFB, AP2B1, ARHGAP23, ELK1, LYL1, MRGPRE, PI4K2A, TUBG2
